Relations of Homo sapiens HSD17B11 in MSigDB transcription factor motif sets, through Pathway Commons

HSD17B11 has its expression controlled by FOXF2; FOXO4; MAZ.